Gene set: regulation of myeloid leukocyte differentiation
Species: Danio rerio
Database: FishEnrichr library Phenotype GeneRIF
Set type: genes linked to the term through PubMed papers that mention both

Genes (12):
- ak2 (adenylate kinase 2)
- cebp1 (CCAAT/enhancer binding protein (C/EBP) 1)
- etsrp (ETS1-related protein)
- gata1a (GATA binding protein 1a)
- irf8 (interferon regulatory factor 8)
- meis1b (Meis homeobox 1 b)
- mpx (myeloid-specific peroxidase)
- myd88 (MYD88 innate immune signal transduction adaptor)
- pak4 (p21 protein (Cdc42/Rac)-activated kinase 4)
- runx1 (RUNX family transcription factor 1)
- spi1b (Spi-1 proto-oncogene b)
- tal1 (T-cell acute lymphocytic leukemia 1)
